Organism: Rattus norvegicus
Source: Rat Genome Database disease ontology annotations
Evidence codes: ISO sequence orthology

Genes annotated directly (1):
- Gaa (alpha glucosidase): ISO from ClinVar PMID:10737124

Disease: Cardiac Form of Generalized Glycogenosis
Identifier: DOID:9001828
Synonyms: cardiomegalia glycogenica diffusa; generalized glycogenosis, cardiac form
Parent terms: is a glycogen storage disease II
